Eccrine acrospiroma
Homo sapiens, Enrichr library Rare Diseases GeneRIF ARCHS4 Predictions

Set type: genes associated with a disease
Resource: https://www.ncbi.nlm.nih.gov/gene/about-generif

Genes (200):
UBE2H, DENND5A, PHF2, TRIP12, CLIP2, GTF2I, DGCR2, TRAPPC10, IFFO2, CARM1, DAB2IP, ESYT2, ACIN1, DYNC1H1, DDR1, UPF1, GPR107, SYNGAP1, KDM3B, MAPKAPK2, GANAB, TRIM29, NOTCH1, HDLBP, MACF1,
MTSS2, ISY1-RAB43, PTPA, MEGF8, HUWE1, SEC61A1, SP1, SRCAP, TNPO2, DNAJB2, SRRM2, ZDHHC5, BLTP2, NOTCH2, MYH9, VPS13D, KLF13, ADD1, CTNND1, SPTAN1, RALGDS, UBTF, YWHAG, ERF, POM121,
INPPL1, SEC16A, TFE3, SF1, ZC3H7B, SNX33, AP2B1, POLR2A, GTF3C1, CDC42BPB, CHD3, RAPGEF1, CSNK1G2, PLCG1, HIVEP2, ANAPC2, HNRNPL, IGF2R, CEP170B, SGSM2, ZSWIM8, SEPTIN9, NACC2, LRP1, WNK1,
FBXL19, SELENON, SIN3B, TCF20, NFE2L1, SMG5, KDM5C, GIT1, INTS1, SCAF1, DNAJC5, GTF2IP4, PIP5K1C, TOM1L2, PTPRS, PPP1R12C, GPC1, PRRC2A, PRPF8, HNRNPUL1, PTPN11, ZMIZ2, UBR4, EIF4G1, CLPTM1,
DYNLL2, FAM168B, WDR82, SREBF2, ANKRD52, CELSR2, ADAR, BTBD2, NFIX, CNOT12, NDST1, TRRAP, U2AF2, RAI1, NOP9, NEURL4, NUMA1, ARHGAP35, DDX17, PPP1R9B, ATXN7L3, TBC1D9B, CMTR1, CIC, ORMDL3,
FAM168A, LLGL1, PPP3R1, VEGFA, TMEM63B, CTDSP2, LENG8, PSMD3, TAOK2, APP, NCOR2, ABL1, SKI, DVL3, ATXN2L, MARF1, PACS1, PBX2, MLLT6, MTCL2, PRR12, NECTIN1, SBF1, DNM2, SMG6,
RAD23B, SBNO2, ACAP3, PURB, SNRNP70, CABIN1, ITPKB, NACC1, CCAR2, SUPT6H, GNB1, MPRIP, APH1A, PLXNB2, MAPK8IP3, AFF4, HNRNPUL2, ABCC1, MINK1, STRN4, PRRC2B, ARHGEF11, LYPD3, GRINA, ARF3,
MLLT1, RUSF1, CPSF7, LDB1, FBRS, QKI, KDM2A, SUN2, MAP4, REXO1, DAG1, PLEKHM2, HTT, STRN, FADS2, DHX38, PTPN23, PHRF1, TMEM259, ATN1, RALGAPB, RAB5B, BCL9L, SPTBN1, RAB35
